GOCC_SEX_CHROMOSOME
Homo sapiens, MSigDB 2026.2.Hs, GO cellular component

sex chromosome

Exact source: GO:0000803

Members (31):
BIRC2 BRCA1 CDK2 DMRTC2 DNMT3A EED ESCO2 FIRRE H2AX HNRNPU HSF5 LRIF1 MACROH2A1 MACROH2A2 MAEL PBX4 PCGF3 PCGF5 PHC1 PLK4 RING1 RNF2 SIN3B SMARCB1 SMARCC1
SMC5 SMC6 SMCHD1 SPDYA SUZ12 UBE2B
